Organism: Homo sapiens
Source: miEAA, GO Annotations indirect mature

microRNAs (870):
hsa-miR-501-3p, hsa-miR-330-5p, hsa-miR-4651, hsa-miR-6086, hsa-miR-149-5p, hsa-miR-5195-3p, hsa-miR-4703-3p, hsa-miR-409-3p, hsa-miR-4795-5p, hsa-miR-6770-5p, hsa-miR-7703, hsa-miR-4270, hsa-miR-6730-3p, hsa-miR-6873-3p, hsa-miR-222-3p, hsa-miR-3157-5p, hsa-miR-3915, hsa-miR-3928-3p, hsa-miR-5011-5p, hsa-miR-939-5p, hsa-miR-4312, hsa-miR-5004-5p, hsa-let-7b-5p, hsa-miR-7-2-3p, hsa-miR-6864-3p,
hsa-miR-1226-5p, hsa-miR-7110-3p, hsa-miR-4690-3p, hsa-miR-513a-3p, hsa-miR-6849-5p, hsa-miR-4458, hsa-miR-6511a-5p, hsa-miR-4450, hsa-miR-2052, hsa-miR-6858-3p, hsa-miR-3917, hsa-miR-519e-3p, hsa-miR-567, hsa-miR-5088-3p, hsa-miR-491-3p, hsa-miR-4456, hsa-miR-7150, hsa-miR-4294, hsa-miR-192-5p, hsa-miR-3927-3p, hsa-miR-6722-3p, hsa-miR-296-3p, hsa-miR-4533, hsa-miR-3661, hsa-miR-5006-3p,
hsa-miR-6856-3p, hsa-miR-5680, hsa-miR-575, hsa-miR-548am-3p, hsa-miR-4714-3p, hsa-miR-125b-5p, hsa-miR-3691-3p, hsa-miR-3074-3p, hsa-miR-19a-5p, hsa-miR-3679-3p, hsa-let-7d-5p, hsa-miR-4454, hsa-miR-7107-3p, hsa-miR-5189-5p, hsa-miR-4697-5p, hsa-miR-4732-3p, hsa-miR-449a, hsa-miR-671-5p, hsa-miR-4705, hsa-miR-5695, hsa-miR-4295, hsa-miR-3117-5p, hsa-miR-4749-5p, hsa-miR-491-5p, hsa-miR-506-5p,
hsa-miR-8065, hsa-miR-4492, hsa-miR-363-5p, hsa-miR-129-5p, hsa-miR-377-5p, hsa-miR-6749-3p, hsa-miR-6504-5p, hsa-miR-5191, hsa-miR-6802-5p, hsa-miR-323b-5p, hsa-miR-4721, hsa-miR-183-3p, hsa-miR-1909-5p, hsa-miR-6825-5p, hsa-miR-5194, hsa-miR-1908-5p, hsa-miR-6817-3p, hsa-miR-1228-5p, hsa-miR-548s, hsa-miR-6812-5p, hsa-miR-151b, hsa-miR-4703-5p, hsa-miR-877-5p, hsa-miR-508-5p, hsa-miR-4691-5p,
hsa-miR-876-3p, hsa-miR-6500-5p, hsa-miR-4433b-5p, hsa-miR-4760-5p, hsa-miR-7113-5p, hsa-miR-8073, hsa-miR-6726-5p, hsa-miR-1237-5p, hsa-miR-6892-3p, hsa-miR-6721-5p, hsa-miR-4689, hsa-miR-3619-5p, hsa-miR-4735-3p, hsa-miR-6729-5p, hsa-miR-23b-3p, hsa-miR-23c, hsa-miR-548ah-5p, hsa-miR-663a, hsa-miR-92b-3p, hsa-miR-548au-3p, hsa-miR-6888-5p, hsa-miR-4422, hsa-miR-3155a, hsa-miR-6501-3p, hsa-miR-6894-3p,
hsa-miR-7847-3p, hsa-miR-6830-5p, hsa-miR-4649-3p, hsa-miR-4435, hsa-miR-3191-3p, hsa-miR-4723-5p, hsa-miR-362-3p, hsa-miR-375-3p, hsa-miR-4476, hsa-miR-4725-5p, hsa-miR-6796-5p, hsa-miR-5588-5p, hsa-miR-506-3p, hsa-miR-4308, hsa-miR-4763-5p, hsa-miR-6780b-3p, hsa-miR-6826-3p, hsa-miR-3184-5p, hsa-miR-4478, hsa-miR-1-3p, hsa-miR-5587-5p, hsa-miR-661, hsa-miR-6783-5p, hsa-miR-7155-5p, hsa-miR-34a-5p,
hsa-miR-1827, hsa-miR-4755-5p, hsa-miR-524-5p, hsa-miR-133a-5p, hsa-miR-6884-5p, hsa-miR-4793-5p, hsa-miR-651-3p, hsa-miR-4531, hsa-miR-924, hsa-miR-1909-3p, hsa-miR-920, hsa-miR-31-5p, hsa-miR-489-3p, hsa-miR-450b-5p, hsa-miR-4698, hsa-miR-518a-5p, hsa-miR-342-5p, hsa-miR-4779, hsa-miR-4656, hsa-miR-4700-3p, hsa-miR-26a-5p, hsa-miR-3922-5p, hsa-miR-4804-5p, hsa-miR-548k, hsa-miR-5100,
hsa-miR-1180-3p, hsa-miR-200b-3p, hsa-miR-196b-5p, hsa-miR-4441, hsa-miR-4770, hsa-miR-4667-3p, hsa-miR-3677-5p, hsa-miR-1260b, hsa-miR-2116-5p, hsa-miR-218-5p, hsa-miR-8089, hsa-miR-1207-5p, hsa-miR-6880-5p, hsa-miR-3680-3p, hsa-miR-7113-3p, hsa-miR-3941, hsa-miR-3672, hsa-miR-4477b, hsa-miR-4283, hsa-miR-4493, hsa-miR-6875-5p, hsa-miR-532-3p, hsa-miR-301a-3p, hsa-miR-615-3p, hsa-miR-6516-5p,
hsa-miR-3144-5p, hsa-miR-3202, hsa-miR-3692-5p, hsa-miR-3183, hsa-miR-548n, hsa-miR-1825, hsa-miR-548av-5p, hsa-miR-23a-3p, hsa-miR-155-5p, hsa-miR-19b-3p, hsa-miR-6745, hsa-miR-3065-5p, hsa-miR-4707-5p, hsa-miR-4313, hsa-let-7a-2-3p, hsa-miR-4677-5p, hsa-miR-4265, hsa-miR-3145-5p, hsa-miR-4684-3p, hsa-miR-374a-5p, hsa-miR-3919, hsa-miR-181a-5p, hsa-miR-17-5p, hsa-miR-3605-3p, hsa-miR-5681a,
hsa-miR-32-3p, hsa-miR-6766-5p, hsa-miR-569, hsa-miR-196a-5p, hsa-miR-603, hsa-miR-181d-5p, hsa-miR-21-3p, hsa-miR-3140-3p, hsa-let-7g-3p, hsa-miR-122b-3p, hsa-miR-181c-5p, hsa-miR-542-3p, hsa-miR-299-5p, hsa-miR-4488, hsa-miR-548ac, hsa-miR-1250-3p, hsa-miR-5685, hsa-miR-27b-3p, hsa-miR-6876-3p, hsa-miR-4496, hsa-miR-6510-5p, hsa-miR-6842-3p, hsa-miR-6816-5p, hsa-miR-519d-3p, hsa-miR-548z,
hsa-miR-3185, hsa-miR-6883-3p, hsa-miR-4286, hsa-miR-4486, hsa-miR-6824-5p, hsa-miR-4448, hsa-miR-494-3p, hsa-miR-2115-5p, hsa-miR-7852-3p, hsa-miR-378g, hsa-miR-4296, hsa-miR-6772-3p, hsa-miR-96-5p, hsa-miR-19b-1-5p, hsa-miR-4432, hsa-miR-107, hsa-miR-92a-3p, hsa-miR-2467-5p, hsa-miR-1224-5p, hsa-miR-2054, hsa-miR-6800-5p, hsa-miR-6719-3p, hsa-miR-6813-5p, hsa-miR-26a-2-3p, hsa-miR-3918,
hsa-miR-6848-3p, hsa-miR-6844, hsa-miR-3187-5p, hsa-miR-6730-5p, hsa-miR-208b-3p, hsa-miR-194-3p, hsa-miR-626, hsa-miR-137-3p, hsa-miR-9500, hsa-miR-6862-3p, hsa-miR-4690-5p, hsa-miR-4424, hsa-miR-29a-3p, hsa-miR-6831-5p, hsa-miR-6848-5p, hsa-miR-26b-5p, hsa-miR-6887-3p, hsa-miR-4664-5p, hsa-miR-539-5p, hsa-miR-4768-3p, hsa-miR-511-3p, hsa-miR-6827-3p, hsa-miR-331-3p, hsa-miR-4695-5p, hsa-miR-4489,
hsa-miR-5589-3p, hsa-miR-139-3p, hsa-miR-620, hsa-miR-520a-3p, hsa-miR-152-3p, hsa-miR-2467-3p, hsa-miR-6876-5p, hsa-miR-33b-3p, hsa-miR-4433b-3p, hsa-miR-6734-5p, hsa-miR-6785-5p, hsa-miR-340-3p, hsa-miR-423-5p, hsa-miR-95-5p, hsa-miR-3151-5p, hsa-miR-4262, hsa-miR-515-3p, hsa-miR-138-5p, hsa-miR-5690, hsa-miR-758-5p, hsa-miR-185-5p, hsa-miR-665, hsa-miR-4472, hsa-miR-4676-5p, hsa-miR-3155b,
hsa-miR-1271-3p, hsa-miR-6731-5p, hsa-miR-4646-3p, hsa-miR-3666, hsa-miR-139-5p, hsa-miR-183-5p, hsa-miR-6756-5p, hsa-miR-376a-5p, hsa-miR-4694-3p, hsa-miR-6819-3p, hsa-miR-454-3p, hsa-miR-320a-3p, hsa-miR-6746-3p, hsa-miR-223-5p, hsa-miR-4724-3p, hsa-miR-21-5p, hsa-miR-29b-1-5p, hsa-miR-7856-5p, hsa-miR-6793-3p, hsa-miR-455-3p, hsa-miR-203a-5p, hsa-miR-6800-3p, hsa-miR-6834-5p, hsa-miR-576-5p, hsa-miR-6867-5p,
hsa-miR-4683, hsa-miR-4319, hsa-miR-5087, hsa-miR-1178-3p, hsa-miR-32-5p, hsa-miR-5589-5p, hsa-miR-299-3p, hsa-miR-5683, hsa-miR-6742-5p, hsa-miR-4446-5p, hsa-miR-3529-3p, hsa-miR-6808-5p, hsa-miR-3973, hsa-miR-548j-3p, hsa-miR-1244, hsa-miR-25-3p, hsa-miR-378a-5p, hsa-miR-3913-3p, hsa-miR-5088-5p, hsa-miR-8071, hsa-miR-7111-5p, hsa-miR-3064-5p, hsa-miR-3678-3p, hsa-miR-8485, hsa-miR-3165,
hsa-miR-134-5p, hsa-miR-4280, hsa-miR-6507-5p, hsa-miR-20a-5p, hsa-miR-3188, hsa-miR-4783-3p, hsa-miR-125a-5p, hsa-miR-4257, hsa-miR-3936, hsa-miR-6806-5p, hsa-miR-3684, hsa-miR-3162-3p, hsa-miR-369-3p, hsa-miR-4778-5p, hsa-miR-4691-3p, hsa-miR-1252-3p, hsa-miR-6833-3p, hsa-miR-2114-5p, hsa-miR-7160-5p, hsa-miR-5196-5p, hsa-miR-4793-3p, hsa-miR-6845-3p, hsa-miR-4447, hsa-miR-4322, hsa-miR-4751,
hsa-miR-3652, hsa-miR-658, hsa-miR-6802-3p, hsa-miR-4521, hsa-miR-4643, hsa-miR-7162-3p, hsa-miR-4799-3p, hsa-miR-202-3p, hsa-miR-484, hsa-miR-3934-3p, hsa-miR-3660, hsa-miR-342-3p, hsa-let-7f-5p, hsa-miR-7849-3p, hsa-miR-4475, hsa-miR-30c-5p, hsa-miR-548c-3p, hsa-miR-548bb-3p, hsa-miR-936, hsa-miR-6782-5p, hsa-miR-507, hsa-miR-6771-3p, hsa-miR-548t-3p, hsa-miR-4281, hsa-miR-124-3p,
hsa-miR-3681-5p, hsa-miR-142-3p, hsa-miR-493-5p, hsa-miR-526b-3p, hsa-miR-1251-3p, hsa-miR-340-5p, hsa-miR-3180, hsa-miR-133b, hsa-miR-5688, hsa-miR-608, hsa-miR-765, hsa-miR-6718-5p, hsa-miR-505-3p, hsa-miR-6805-3p, hsa-miR-625-5p, hsa-miR-214-3p, hsa-miR-556-3p, hsa-miR-527, hsa-miR-17-3p, hsa-miR-4497, hsa-miR-5001-5p, hsa-miR-4756-5p, hsa-miR-548aa, hsa-miR-30a-5p, hsa-miR-8054,
hsa-miR-1207-3p, hsa-miR-612, hsa-miR-488-3p, hsa-miR-6165, hsa-miR-4674, hsa-miR-4796-3p, hsa-miR-190a-3p, hsa-miR-4498, hsa-miR-4326, hsa-miR-939-3p, hsa-miR-136-5p, hsa-miR-5591-5p, hsa-miR-6807-5p, hsa-miR-449b-5p, hsa-miR-519d-5p, hsa-miR-410-5p, hsa-miR-6838-3p, hsa-miR-6810-5p, hsa-miR-140-3p, hsa-miR-329-3p, hsa-miR-4736, hsa-miR-921, hsa-miR-5703, hsa-miR-148a-3p, hsa-miR-1910-3p,
hsa-miR-2681-5p, hsa-miR-10a-3p, hsa-miR-106a-5p, hsa-miR-4668-5p, hsa-miR-2113, hsa-miR-561-3p, hsa-miR-330-3p, hsa-miR-130b-3p, hsa-miR-429, hsa-miR-4763-3p, hsa-miR-499a-5p, hsa-miR-637, hsa-miR-3129-5p, hsa-miR-3175, hsa-miR-548ae-3p, hsa-miR-24-3p, hsa-miR-3606-3p, hsa-miR-513a-5p, hsa-miR-6755-3p, hsa-miR-502-3p, hsa-miR-206, hsa-miR-199a-3p, hsa-miR-367-3p, hsa-miR-4434, hsa-miR-4797-3p,
hsa-miR-3929, hsa-miR-4699-3p, hsa-miR-223-3p, hsa-miR-6503-5p, hsa-miR-3689d, hsa-miR-4276, hsa-miR-3617-5p, hsa-miR-3136-3p, hsa-miR-4739, hsa-miR-6784-3p, hsa-miR-328-3p, hsa-miR-125a-3p, hsa-miR-650, hsa-miR-4263, hsa-miR-3196, hsa-miR-4437, hsa-miR-548d-3p, hsa-miR-6738-5p, hsa-miR-130a-5p, hsa-miR-345-3p, hsa-miR-520g-3p, hsa-miR-4722-5p, hsa-miR-5583-3p, hsa-miR-4652-5p, hsa-miR-16-1-3p,
hsa-miR-27a-3p, hsa-miR-222-5p, hsa-miR-4261, hsa-miR-548h-3p, hsa-miR-19b-2-5p, hsa-miR-6134, hsa-miR-940, hsa-miR-548ah-3p, hsa-miR-4723-3p, hsa-miR-5588-3p, hsa-miR-6748-5p, hsa-miR-29c-3p, hsa-miR-4746-5p, hsa-miR-548aq-3p, hsa-miR-4673, hsa-miR-4526, hsa-miR-5787, hsa-miR-18a-5p, hsa-miR-3119, hsa-miR-208a-3p, hsa-miR-514b-3p, hsa-miR-6821-3p, hsa-miR-221-3p, hsa-miR-363-3p, hsa-miR-583,
hsa-miR-6079, hsa-miR-664b-5p, hsa-miR-8068, hsa-miR-149-3p, hsa-miR-548ap-3p, hsa-miR-3179, hsa-miR-6754-5p, hsa-miR-200c-3p, hsa-miR-6746-5p, hsa-miR-6088, hsa-miR-93-3p, hsa-miR-1224-3p, hsa-miR-195-3p, hsa-miR-323a-3p, hsa-miR-6073, hsa-miR-4728-5p, hsa-miR-510-3p, hsa-miR-16-2-3p, hsa-miR-5011-3p, hsa-miR-185-3p, hsa-miR-3064-3p, hsa-miR-19a-3p, hsa-miR-6870-5p, hsa-miR-193b-3p, hsa-miR-4530,
hsa-miR-548g-3p, hsa-miR-6794-5p, hsa-miR-4452, hsa-miR-20a-3p, hsa-miR-548aj-3p, hsa-miR-548e-5p, hsa-miR-6883-5p, hsa-miR-4649-5p, hsa-miR-6818-5p, hsa-miR-8085, hsa-miR-1252-5p, hsa-miR-383-5p, hsa-miR-6779-3p, hsa-miR-4510, hsa-miR-3691-5p, hsa-miR-6828-5p, hsa-miR-574-5p, hsa-miR-3977, hsa-miR-4300, hsa-miR-122-5p, hsa-miR-577, hsa-miR-4534, hsa-miR-1249-5p, hsa-miR-4430, hsa-miR-8061,
hsa-miR-151a-5p, hsa-miR-3926, hsa-miR-6769b-3p, hsa-miR-1910-5p, hsa-miR-495-3p, hsa-miR-548t-5p, hsa-miR-22-5p, hsa-miR-6499-3p, hsa-miR-6877-3p, hsa-miR-4706, hsa-miR-4762-3p, hsa-miR-548az-5p, hsa-miR-1283, hsa-miR-764, hsa-let-7e-5p, hsa-miR-195-5p, hsa-miR-9-3p, hsa-miR-6795-3p, hsa-miR-145-5p, hsa-miR-224-5p, hsa-miR-4272, hsa-miR-3662, hsa-miR-520f-3p, hsa-miR-520h, hsa-miR-4799-5p,
hsa-miR-7106-5p, hsa-miR-1303, hsa-miR-186-3p, hsa-miR-4684-5p, hsa-miR-96-3p, hsa-miR-6130, hsa-miR-3664-3p, hsa-miR-1229-3p, hsa-miR-103a-3p, hsa-miR-769-5p, hsa-miR-98-5p, hsa-miR-6074, hsa-miR-6077, hsa-miR-184, hsa-miR-5093, hsa-miR-4284, hsa-miR-93-5p, hsa-miR-224-3p, hsa-miR-8062, hsa-miR-6837-5p, hsa-miR-203b-5p, hsa-miR-6893-5p, hsa-miR-1253, hsa-miR-6133, hsa-miR-6085,
hsa-miR-548at-5p, hsa-miR-15a-3p, hsa-miR-6131, hsa-miR-4681, hsa-miR-3675-3p, hsa-miR-6835-3p, hsa-miR-219b-3p, hsa-miR-3925-3p, hsa-miR-6843-3p, hsa-miR-3180-5p, hsa-miR-766-5p, hsa-miR-142-5p, hsa-miR-1298-3p, hsa-miR-326, hsa-miR-186-5p, hsa-miR-1288-5p, hsa-miR-3622b-5p, hsa-miR-6858-5p, hsa-miR-3686, hsa-miR-4697-3p, hsa-miR-5008-5p, hsa-miR-557, hsa-miR-147a, hsa-miR-494-5p, hsa-miR-130a-3p,
hsa-miR-1271-5p, hsa-miR-3934-5p, hsa-miR-30b-5p, hsa-miR-382-3p, hsa-miR-5691, hsa-miR-133a-3p, hsa-miR-509-3-5p, hsa-miR-545-5p, hsa-miR-548x-3p, hsa-miR-1321, hsa-miR-6792-3p, hsa-let-7g-5p, hsa-miR-5092, hsa-miR-297, hsa-miR-7-5p, hsa-miR-1257, hsa-miR-200a-3p, hsa-miR-1270, hsa-miR-1914-3p, hsa-miR-1277-5p, hsa-miR-4747-5p, hsa-miR-510-5p, hsa-miR-221-5p, hsa-miR-34c-5p, hsa-miR-199a-5p,
hsa-miR-550a-5p, hsa-miR-4516, hsa-miR-20b-5p, hsa-miR-3121-3p, hsa-miR-211-3p, hsa-miR-6857-5p, hsa-miR-26a-1-3p, hsa-miR-6764-5p, hsa-miR-92a-1-5p, hsa-miR-3942-5p, hsa-miR-520a-5p, hsa-miR-1343-5p, hsa-miR-8063, hsa-miR-761, hsa-miR-4720-5p, hsa-miR-760, hsa-miR-5010-3p, hsa-miR-5007-5p, hsa-miR-4536-5p, hsa-miR-670-5p, hsa-miR-6846-5p, hsa-miR-3127-5p, hsa-miR-6787-5p, hsa-miR-513c-3p, hsa-miR-6895-3p,
hsa-miR-216b-3p, hsa-miR-6861-3p, hsa-miR-29b-3p, hsa-miR-1915-3p, hsa-miR-6515-5p, hsa-miR-549a-3p, hsa-miR-4700-5p, hsa-miR-335-5p, hsa-miR-522-3p, hsa-miR-5698, hsa-miR-3609, hsa-miR-25-5p, hsa-miR-3677-3p, hsa-miR-3914, hsa-miR-6129, hsa-miR-2355-5p, hsa-miR-1285-3p, hsa-miR-1471, hsa-miR-4768-5p, hsa-miR-29b-2-5p, hsa-miR-6778-3p, hsa-miR-4696, hsa-miR-30b-3p, hsa-miR-3126-5p, hsa-miR-3910,
hsa-miR-5590-3p, hsa-miR-5196-3p, hsa-miR-641, hsa-miR-3663-3p, hsa-miR-6792-5p, hsa-miR-4505, hsa-miR-3148, hsa-miR-6737-5p, hsa-miR-5694, hsa-miR-218-1-3p, hsa-miR-6747-5p, hsa-miR-370-3p, hsa-miR-3190-5p, hsa-miR-6851-5p, hsa-miR-4455, hsa-miR-6758-3p, hsa-miR-550a-3-5p, hsa-miR-4529-5p, hsa-miR-4433a-3p, hsa-miR-514a-3p, hsa-miR-1915-5p, hsa-miR-615-5p, hsa-miR-4524a-3p, hsa-miR-6805-5p, hsa-miR-7850-5p,
hsa-miR-301b-3p, hsa-miR-3663-5p, hsa-miR-3613-5p, hsa-miR-3612, hsa-miR-92a-2-5p, hsa-miR-3646, hsa-miR-1273h-3p, hsa-let-7i-5p, hsa-miR-6798-5p, hsa-miR-4667-5p, hsa-miR-1247-3p, hsa-miR-30e-5p, hsa-miR-145-3p, hsa-miR-766-3p, hsa-miR-215-5p, hsa-miR-4314, hsa-miR-18b-5p, hsa-miR-4292, hsa-miR-1260a, hsa-miR-204-5p, hsa-miR-6797-5p, hsa-miR-6822-3p, hsa-miR-377-3p, hsa-miR-6126, hsa-miR-199b-3p,
hsa-miR-6801-5p, hsa-miR-216a-5p, hsa-miR-148b-3p, hsa-miR-4633-3p, hsa-miR-4328, hsa-let-7c-5p, hsa-miR-4500, hsa-miR-609, hsa-miR-4716-3p, hsa-miR-4252, hsa-miR-6779-5p, hsa-miR-6127, hsa-miR-448, hsa-miR-302c-3p, hsa-miR-762, hsa-miR-4268, hsa-miR-106b-5p, hsa-miR-338-3p, hsa-miR-631, hsa-miR-4290, hsa-miR-6753-3p, hsa-miR-520d-5p, hsa-miR-6791-5p, hsa-miR-525-5p, hsa-miR-3174,
hsa-miR-199b-5p, hsa-miR-16-5p, hsa-miR-4731-3p, hsa-miR-4685-5p, hsa-miR-203a-3p, hsa-miR-6860, hsa-miR-4446-3p, hsa-miR-3180-3p, hsa-miR-4731-5p, hsa-miR-4449, hsa-miR-6893-3p, hsa-miR-18a-3p, hsa-miR-181b-5p, hsa-miR-6849-3p, hsa-miR-485-5p, hsa-miR-6819-5p, hsa-miR-143-3p, hsa-miR-4766-5p, hsa-miR-30d-5p, hsa-miR-4527, hsa-miR-1294, hsa-miR-570-3p, hsa-miR-182-5p, hsa-miR-10a-5p, hsa-miR-4666b,
hsa-miR-7157-5p, hsa-miR-4786-5p, hsa-miR-6762-3p, hsa-miR-205-5p, hsa-let-7c-3p, hsa-miR-512-5p, hsa-miR-431-5p, hsa-miR-4310, hsa-miR-7-1-3p, hsa-miR-4801, hsa-miR-500a-5p, hsa-miR-126-3p, hsa-miR-144-3p, hsa-miR-6782-3p, hsa-miR-4797-5p, hsa-miR-302f, hsa-miR-580-5p, hsa-miR-605-3p, hsa-miR-4264, hsa-let-7a-5p

microRNA set: filopodium (GO:0030175)
